microRNA set: Muscular Dystrophy, Facioscapulohumeral
Species: Homo sapiens
Database: miEAA, HMDD precursor

microRNAs (13):
- hsa-mir-206
- hsa-mir-25
- hsa-mir-32
- hsa-mir-330
- hsa-mir-331
- hsa-mir-34a
- hsa-mir-363
- hsa-mir-367
- hsa-mir-380
- hsa-mir-582
- hsa-mir-625
- hsa-mir-92a-1
- hsa-mir-92a-2
